Organism: Homo sapiens
Source: Harmonizome dataset CTD Gene-Chemical Interactions
Set type: chemical
Association: gene-chemical associations by manual literature curation
Measurement: association by literature curation

Genes (34):
CAPNS1, AKT1, MAPK8, SOD2, CDK1, BID, IFNG, FAS, SOD1, IL1B, MDM2, NR4A1, E2F1, MAPK14, NGF, MAPK1, CDKN1A, CAT, BCL2, GSR, RB1, BAX, CASP3, NFE2L2, MAPK3,
HMOX1, CASP9, CCNE1, TNF, PARP1, CASP8, AKR1C3, TP53, IL10

Gene set: cadmium acetate
Link: http://ctdbase.org/detail.go?type=chem&acc=C028031
